# RNA nuclear export complex

Organism: Homo sapiens
Source: Enrichr library Jensen COMPARTMENTS
Set type: proteins located in a subcellular compartment
Resource: http://compartments.jensenlab.org/

Genes (37):
5S, ALYREF, C9orf72, CDC25C, CENPV, CHEK1, CREB1, CREBBP, DDX3X, DHX9, EIF4E, EP300, FOXM1, HERC5, HNRNPA1, HNRNPH1, HTT, KHDRBS1, MYCBP2, NEDD4L, NPAS4, NUP153, NUP62, NUP98, NXF1,
NXF3, NXF5, NXT1, PLK1, RPAIN, SRSF2, SRSF5, SRSF6, TARDBP, U2AF2, UBE3A, XPO1
